Pathway: BIOCARTA_NFKB_PATHWAY
Species: Rattus norvegicus
Database: MSigDB C2, Enrichment Map gene sets
Note: members projected from human orthologs

Genes (19):
- Chuk (component of inhibitor of nuclear factor kappa B kinase complex)
- Fadd (Fas associated via death domain)
- Ikbkb (inhibitor of nuclear factor kappa B kinase subunit beta)
- Ikbkg (inhibitor of nuclear factor kappa B kinase regulatory subunit gamma)
- Il1a (interleukin 1 alpha)
- Il1r1 (interleukin 1 receptor type 1)
- Map3k1 (mitogen-activated protein kinase kinase kinase 1)
- Map3k14 (mitogen-activated protein kinase kinase kinase 14)
- Map3k7 (mitogen activated protein kinase kinase kinase 7)
- Myd88 (MYD88, innate immune signal transduction adaptor)
- Nfkb1 (nuclear factor kappa B subunit 1)
- Nfkbia (NFKB inhibitor alpha)
- Rela (RELA proto-oncogene, NF-kB subunit)
- Ripk1 (receptor interacting serine/threonine kinase 1)
- Tnf (tumor necrosis factor)
- Tnfrsf1a (TNF receptor superfamily member 1A)
- Tnfrsf1b (TNF receptor superfamily member 1B)
- Tradd (TNFRSF1A-associated via death domain)
- Traf6 (TNF receptor associated factor 6)
